Organism: Homo sapiens
Source: Gene Ontology annotations
Aspect: molecular function
Evidence codes: IDA direct assay

Genes annotated directly (2):
- ARF4 (ARF GTPase 4): enables, IDA PMID:12446727
- ARL1 (ARF like GTPase 1): enables, IDA PMID:9624189

GO term: phospholipase D activator activity
Binds to and increases the activity of the enzyme phospholipase D.
Identifier: GO:1990583
Parent terms: is a phospholipase activator activity
